decreased transcriptional response to pheromone
Schizosaccharomyces pombe, PomBase single-locus phenotype annotations

A transcription regulation phenotype in which pheromone-responsive positive regulation of transcription from an RNA polymerase II promoter is decreased.

Identifier: FYPO:0003770
Synonyms: decreased positive regulation of transcription from RNA polymerase II promoter by pheromones; reduced positive regulation of transcription from RNA polymerase II promoter by pheromones
Parent terms: is a abnormal positive regulation of transcription; is a abnormal transcriptional response to pheromone

Genes whose perturbation gives this phenotype (20):
- byr1 (MAP kinase kinase Byr1): byr1-sterile (unknown, Not assayed or wild type, reporter gene assay) PMID:7975894
- byr2 (MAP kinase kinase kinase Byr2): byr2-sterile (unknown, Not assayed or wild type, reporter gene assay) PMID:7975894
- cdc42 (Rho family GTPase Cdc42): cdc42+ (wild_type, Overexpression, reporter gene assay) PMID:24147005
- cpc2 (40S ribosomal protein RACK1): cpc2delta (deletion, reporter gene assay) PMID:23843946
- gap1 (GTPase-activating protein Gap1): gap1delta (deletion, reporter gene assay) PMID:24147005
- git5 (G protein beta subunit Git5): git5+ (wild_type, Overexpression, reporter gene assay) PMID:16884933
- gnr1 (heterotrimeric G protein beta subunit Gnr1): gnr1+ (wild_type, Overexpression, reporter gene assay) PMID:23843946; gnr1+ (wild_type, Overexpression, reporter gene assay) PMID:16884933
- gpa1 (G-protein alpha subunit): gpa1-Q244L (amino_acid_mutation, Not assayed or wild type, reporter gene assay) PMID:19285552; gpa1-Q244L (amino_acid_mutation, Not assayed or wild type, reporter gene assay) PMID:7975894; gpa1-sterile (unknown, Not assayed or wild type, reporter gene assay) PMID:7975894; 1 more
- mam2 (pheromone p-factor receptor Mam2): mam2-G49L (amino_acid_mutation, Not assayed or wild type, reporter gene assay) PMID:25157670; mam2-S53L (amino_acid_mutation, Not assayed or wild type, reporter gene assay) PMID:25157670; mam2-S53L,A57L (amino_acid_mutation, Not assayed or wild type, reporter gene assay) PMID:25157670; 2 more
- pmp1 (dual-specificity MAP kinase phosphatase Pmp1): pmp1+ (wild_type, Overexpression, reporter gene assay) PMID:12172965
- pob1 (Boi family protein): pob1+ (wild_type, Overexpression, reporter gene assay) PMID:24147005
- ras1 (GTPase Ras1): ras1-val17 (amino_acid_mutation, Not assayed or wild type, reporter gene assay) PMID:24147005; ras1-sterile (unknown, Not assayed or wild type, reporter gene assay) PMID:7975894; ras1-Q66L (amino_acid_mutation, Not assayed or wild type, reporter gene assay) PMID:24147005
- rga4 (Rho-type GTPase-activating protein Rga4): rga4+ (wild_type, Overexpression, reporter gene assay) PMID:24147005
- rgs1 (G-protein-signaling regulator Rgs1): rgs1+ (wild_type, Overexpression, reporter gene assay) PMID:10417652; rgs1delta (deletion, reporter gene assay) PMID:19285552
- scd1 (RhoGEF Scd1): scd1+ (wild_type, Overexpression, reporter gene assay) PMID:24147005
- spk1 (MAP kinase Spk1): spk1-sterile (unknown, Not assayed or wild type, reporter gene assay) PMID:7975894
- srw1 (substrate-specific mitotic G1 APC coactivator Srw1/Ste9): ste9-sterile (unknown, Not assayed or wild type, reporter gene assay) PMID:7975894
- ste4 (MAPK cascade adaptor protein Ste4): ste4-sterile (unknown, Not assayed or wild type, reporter gene assay) PMID:7975894
- ste6 (RasGEF Ste6): ste6-sterile (unknown, Not assayed or wild type, reporter gene assay) PMID:7975894
- ste7 (meiosis specific arrestin family membrane adaptor Ste7): ste7-sterile (unknown, Not assayed or wild type, reporter gene assay) PMID:7975894
